# U1 snRNA binding

Organism: Homo sapiens
Source: Gene Ontology annotations
Aspect: molecular function
Evidence codes: IBA biological aspect of ancestor; IDA direct assay; IEA electronic annotation; IPI physical interaction

Binding to a U1 small nuclear RNA (U1 snRNA).

Genes annotated directly (6):
- COIL (coilin): enables, IBA
- SNRNP70 (small nuclear ribonucleoprotein U1 subunit 70): enables, IDA PMID:21113136; IDA PMID:25555158; IEA; IBA
- SNRPA (small nuclear ribonucleoprotein polypeptide A): enables, IDA PMID:2147232; IBA
- GEMIN5 (gem nuclear organelle associated protein 5): enables, IDA PMID:19377484; IDA PMID:19750007; IDA PMID:27881600
- SNRPB2 (small nuclear ribonucleoprotein polypeptide B2): enables, IBA
- ISG20 (interferon stimulated exonuclease gene 20): enables, IDA PMID:16514659

Shown not to apply (1):
- SNRPC (small nuclear ribonucleoprotein polypeptide C): enables, IDA PMID:1826349

Complexes and other annotated entities (1):
- U1 small nuclear ribonucleoprotein complex: enables, IPI PMID:33677607

Identifier: GO:0030619
Parent terms: is a snRNA binding
